autophagosome membrane
Dictyostelium discoideum, Gene Ontology annotations

The lipid bilayer surrounding an autophagosome, a double-membrane-bounded vesicle in which endogenous cellular material is sequestered.

Identifier: GO:0000421
Synonyms: autophagic vacuole membrane
Parent terms: is a vacuolar membrane; part of autophagosome
Aspect: cellular component
Evidence codes: IBA biological aspect of ancestor; IDA direct assay; IEA electronic annotation

Genes annotated directly (4):
- amtA (ammonium transporter): part of, IDA PMID:21256841
- atg8 (autophagy protein 8): is active in, IBA | located in, IDA PMID:28413119; IEA
- DDB_G0290491 (MAP1-LC3 domain-containing protein): is active in, IBA | located in, IDA PMID:28413119
- rab7A (Rab GTPase): located in, IEA

Genes annotated directly: is active in, IBA (4):
atg12, DDB_G0293712, tipD, ykt6
